Disease: Baller-Gerold syndrome
Species: Homo sapiens
Database: GenCC gene-disease validity submissions
Identifier: MONDO:0009039

Genes (1):
- RECQL4 (RecQ like helicase 4): supportive (autosomal recessive, Orphanet) PMID:15964893 PMID:20301383; definitive (autosomal recessive, G2P) PMID:9878247 PMID:9934984; strong (autosomal recessive, PanelApp Australia) PMID:35025765
